vertebral hypersegmentation and orofacial anomalies
Caenorhabditis elegans, Alliance of Genome Resources disease annotations

A syndrome characterized by supernumerary cervical, thoracic, and/or lumbar vertebrae, in association with supernumerary ribs that has material basis in heterozygous mutation in the GDF11 gene on chromosome 12q13.

Identifier: DOID:0070418
Synonyms: GDF11-RELATED CONDITION; VHO
Parent terms: is a autosomal dominant disease; is a spinal disease; is a syndrome
Evidence codes: IEA electronic annotation

Associated genes (1):
- daf-7 (Dauer larva development regulatory growth factor daf-7): implicated via orthology, IEA based on GDF11 (Hsa)
